Organism: Homo sapiens
Source: Enrichr library Elsevier Pathway Collection
Set type: genes taking part in a curated pathway
Resource: http://www.transgene.ru/disease-pathways/

Genes (175):
AKT1, AKT2, AKT3, ALK, APH1A, AR, AREG, ATM, ATR, AXL, BCL3, BDNF, BRAF, BRCA1, BRCA2, BTK, CARD11, CCNA1, CCNA2, CCND1, CCNE1, CCNE2, CD38, CD40, CD79A,
CD79B, CDC25A, CDC25B, CDK1, CDK2, CDK4, CDK6, CDKN1A, CDKN1B, CDKN1C, CDKN2A, CDKN2B, CDKN2C, CHEK2, CREBBP, CRK, CTNNB1, DDR1, DDR2, DLL1, E2F1, E2F2, E2F3, EFNA1, EFNB1,
EFNB2, EGF, EGFR, EPGN, EPHA1, EPHA2, EPHA3, EPHA4, EPHA7, EPHB2, EPHB3, EPHB4, ERBB2, ERBB3, ERBB4, EREG, ESR1, FBXW7, FGF1, FGF18, FGF2, FGF7, FGF8, FGFR1, FGFR2,
FGFR3, FGFR4, FLT3LG, FOXM1, FRAT1, FYN, GAB1, GAB2, GAS6, GLI1, GLI2, GRB2, GRB7, GSK3B, HBEGF, HGF, HRAS, IGF1, IGF1R, IGF2, IKBKE, IL11, IL11RA, IL6, IL6R,
IL6ST, INS, IRS1, IRS2, JAG1, JAG2, KIT, KITLG, KLF6, KRAS, LATS1, LATS2, LEF1, LRP6, LYN, MAML1, MAP2K1, MAP3K14, MDK, MDM2, MERTK, MET, MYBL2, MYC, MYD88,
NCSTN, NFKB2, NOTCH1, NOTCH2, NOTCH3, NRAS, NRG1, NTRK1, NTRK2, PDGFA, PDGFB, PDGFC, PDGFD, PDGFRA, PDGFRB, PECAM1, PIK3CA, PIK3R1, PLAU, PLAUR, PLCG1, PTK2, PTN, PTPN11, RB1,
RBL2, REL, ROS1, SHC1, SHH, SMAD3, SMAD4, SMO, SRC, STAT1, STAT3, STAT5B, SYK, TCF4, TFDP1, TGFA, TGFBR1, TGFBR2, TNFRSF13B, TNFRSF14, TP53, TYRO3, VAV1, WNT3A, WNT5A

Gene set: Proteins with Altered Expression in Cancer-Associated Sustaining of Proliferative Signaling
